# N-acetylglucosamine catabolic process

Organism: Gallus gallus
Source: Gene Ontology annotations
Aspect: biological process
Evidence codes: IBA biological aspect of ancestor

The chemical reactions and pathways resulting in the breakdown of N-acetylglucosamine. The D isomer is a common structural unit of glycoproteins in plants, bacteria and animals; it is often the terminal sugar of an oligosaccharide group of a glycoprotein.

Genes annotated directly (1):
- AMDHD2 (amidohydrolase domain containing 2): involved in, IBA

Identifier: GO:0006046
Synonyms: N-acetylglucosamine breakdown; N-acetylglucosamine catabolism; N-acetylglucosamine degradation
Parent terms: is a N-acetylglucosamine metabolic process; is a glucosamine-containing compound catabolic process
